SPANXN4 (Homo sapiens): relations recorded in curated interaction databases

SPANXN4 interacts with ACOT9 (BioGRID) [PMID 33961781]; ADO (BioGRID) [PMID 33961781]; ASB3 (BioGRID) [PMID 33961781]; ATG3 (BioGRID) [PMID 33961781]; CAPN2 (BioGRID) [PMID 33961781]; CAPNS1 (BioGRID) [PMID 33961781]; CARNMT1 (BioGRID) [PMID 33961781]; CSAG1 (IntAct) [PMID 32761762]; CSAG2 (IntAct) [PMID 32761762]; CSAG3 (IntAct) [PMID 32761762]; DCAF16 (BioGRID) [PMID 33961781]; DCUN1D1 (BioGRID) [PMID 33961781]; DHPS (BioGRID) [PMID 33961781]; DUSP3 (BioGRID) [PMID 33961781]; FAM120B (BioGRID) [PMID 33961781]; FLAD1 (BioGRID) [PMID 33961781]; FTO (BioGRID) [PMID 33961781]; GINS1 (BioGRID) [PMID 33961781]; GINS3 (BioGRID) [PMID 33961781]; HDHD2 (BioGRID) [PMID 33961781]; HNRNPLL (BioGRID) [PMID 33961781]; INTS9 (BioGRID) [PMID 33961781]; JMJD4 (BioGRID) [PMID 33961781]; KLHL18 (BioGRID) [PMID 33961781]; LANCL2 (BioGRID) [PMID 33961781].
SPANXN4 interacts with MAN2B2 (BioGRID) [PMID 33961781]; MAPK1 (BioGRID) [PMID 33961781]; MAPK12 (BioGRID) [PMID 33961781]; MAPK14 (BioGRID) [PMID 33961781]; MAPK3 (BioGRID) [PMID 33961781]; MAPK8 (BioGRID) [PMID 33961781]; MAPK9 (BioGRID) [PMID 33961781]; MCMBP (BioGRID) [PMID 33961781]; METTL3 (BioGRID) [PMID 33961781]; MTMR14 (BioGRID) [PMID 33961781]; PAK2 (BioGRID) [PMID 33961781]; PBK (BioGRID) [PMID 33961781]; PLCG1 (BioGRID) [PMID 33961781]; PNPO (BioGRID) [PMID 33961781]; POLD2 (BioGRID) [PMID 33961781]; PRKCI (BioGRID) [PMID 33961781]; PTPRS (BioGRID) [PMID 33961781]; RAD18 (BioGRID) [PMID 33961781]; RBBP4 (BioGRID) [PMID 33961781]; RBBP7 (BioGRID) [PMID 33961781]; RIOX2 (BioGRID) [PMID 33961781]; SNX1 (BioGRID) [PMID 33961781]; SNX27 (BioGRID) [PMID 33961781]; SRPK1 (IntAct/BioGRID) [PMID 23602568]; SSU72 (BioGRID) [PMID 33961781].
SPANXN4 interacts with TERF2 (BioGRID) [PMID 33961781]; THNSL1 (BioGRID) [PMID 33961781]; TXNL1 (BioGRID) [PMID 33961781]; UBA6 (BioGRID) [PMID 33961781]; UBE2R2 (BioGRID) [PMID 33961781]; USP7 (BioGRID) [PMID 33961781]; WAPL (BioGRID) [PMID 33961781].